Organism: Homo sapiens
Source: Harmonizome dataset PFOCR Pathway Figure Associations 2023
Set type: pathway

Genes (32):
- ARHGEF9 (Cdc42 guanine nucleotide exchange factor 9)
- DNM1 (dynamin 1)
- HSPA1B (heat shock protein family A (Hsp70) member 1B)
- ADAM23 (ADAM metallopeptidase domain 23)
- TH (tyrosine hydroxylase)
- RTN1 (reticulon 1)
- ACHE (acetylcholinesterase (Yt blood group))
- CDC42 (cell division cycle 42)
- HSPA1A (heat shock protein family A (Hsp70) member 1A)
- RAB11A (RAB11A, member RAS oncogene family)
- SLC6A3 (solute carrier family 6 member 3)
- DLD (dihydrolipoamide dehydrogenase)
- SNAP25 (synaptosome associated protein 25)
- PCSK1 (proprotein convertase subtilisin/kexin type 1)
- GEM (GTP binding protein overexpressed in skeletal muscle)
- SYT3 (synaptotagmin 3)
- NAPG (NSF attachment protein gamma)
- GSK3B (glycogen synthase kinase 3 beta)
- NEFH (neurofilament heavy chain)
- CACNA1B (calcium voltage-gated channel subunit alpha1 B)
- NEFL (neurofilament light chain)
- GMNN (geminin DNA replication inhibitor)
- AMPH (amphiphysin)
- SNCB (synuclein beta)
- RELN (reelin)
- VAMP2 (vesicle associated membrane protein 2)
- GNAO1 (G protein subunit alpha o1)
- YWHAZ (tyrosine 3-monooxygenase/tryptophan 5-monooxygenase activation protein zeta)
- SNCG (synuclein gamma)
- CARS1 (cysteinyl-tRNA synthetase 1)
- SNCA (synuclein alpha)
- TF (transferrin)

Gene list: PMC2238789__F3
Hypothetical 'super pathway' not stratified for cell type illustrating known direct interactions between the 892 PD priority genes (regulation, expression and promoter binding only) (Pathway Figure Optical Character Recognition, )
Study: PMC2238789
Link: https://pfocr.wikipathways.org/figures/PMC2238789__F3.html
